Organism: Homo sapiens
Source: miEAA, NPInter mature

microRNAs (2):
- hsa-miR-218-1-3p
- hsa-miR-193b-3p

microRNA set: IPO8
